# SLC7A11-IN-2

Organism: Homo sapiens
Source: Probes & Drugs

Targets (4):
- PKM (pyruvate kinase M1/2): biochemical pActivity 5.4
- ALDH1A1 (aldehyde dehydrogenase 1 family member A1): biochemical pActivity 4.7
- LMNA (lamin A/C): biochemical pActivity 5.35
- GAA (alpha glucosidase): biochemical pActivity 5.45
